regulation of response to tumor cell
Homo sapiens, Harmonizome dataset GO Biological Process Annotations

Any process that modulates the frequency, rate, or extent of a response to tumor cell. (Gene Ontology, GO_0002834)

Link: http://amigo.geneontology.org/amigo/term/GO:0002834
Set type: biological process
Association: gene-biological process associations from curated gene annotations
Measurement: association by literature curation

Genes (8):
- HRG (histidine rich glycoprotein)
- CD226 (CD226 molecule)
- NECTIN2 (nectin cell adhesion molecule 2)
- IL12A (interleukin 12A)
- PVR (PVR cell adhesion molecule)
- CRTAM (cytotoxic and regulatory T cell molecule)
- HSPD1 (heat shock protein family D (Hsp60) member 1)
- IL12B (interleukin 12B)
